Organism: Bos taurus
Source: Gene Ontology annotations
Aspect: biological process
Further genes annotated only to more specific terms: 934
Evidence codes: IBA biological aspect of ancestor; IEA electronic annotation

Genes annotated directly (2):
- LOC101904477 (ZW10 interactor-like): involved in, IBA
- ZWINT (ZW10 interacting kinetochore protein): involved in, IBA

Genes annotated directly: involved in, IEA (10):
- SLC18A2 (solute carrier family 18 member A2)
- RAB37 (RAB37, member RAS oncogene family)
- MYO5B (myosin VB)
- CRACR2A (calcium release activated channel regulator 2A)
- RAB44 (RAB44, member RAS oncogene family)
- STXBP2 (syntaxin binding protein 2)
- STXBP1 (syntaxin binding protein 1)
- SLC18A1 (solute carrier family 18 member A1)
- A0AAA9SGM6
- BIN1 (bridging integrator 1)

GO term: establishment of localization in cell
Any process, occurring in a cell, that localizes a substance or cellular component. This may occur via movement, tethering or selective degradation.
Identifier: GO:0051649
Synonyms: establishment of localisation in cell
Parent terms: is a establishment of localization; part of cellular localization
Child terms with annotated genes: serotonin secretion by platelet (2); platelet degranulation (3); neurotransmitter secretion (32); synaptic vesicle exocytosis (25); iron import into cell (3); insulin secretion involved in cellular response to glucose stimulus (7); synaptic vesicle recycling (27); leukocyte degranulation (20); intracellular transport (797); protein insertion into mitochondrial membrane (7); establishment of spindle localization (34); establishment of vesicle localization (56); establishment of centrosome localization (1); establishment of Golgi localization (4); substrate localization to autophagosome (5); protein secretion by platelet (1); synaptic vesicle lumen acidification (9); neurotransmitter loading into synaptic vesicle (4); neurotransmitter reuptake (9); somato-dendritic dopamine secretion (1); synaptic vesicle cycle (67); microtubule plus-end directed mitotic chromosome migration (1); postsynaptic neurotransmitter receptor cycle (1); presynaptic endocytosis (24); postsynaptic endocytosis (4)
